Organism: Rattus norvegicus
Source: Rat Genome Database disease ontology annotations
Evidence codes: ISO sequence orthology

Genes annotated directly (2):
- Fbn1 (fibrillin 1): ISO from ClinVar PMID:25741868
- Vps33b (VPS33B, late endosome and lysosome associated): ISO from OMIM; ISO from ClinVar PMID:15052268

Disease: arthrogryposis, renal dysfunction, and cholestasis 1
An arthrogryposis, renal dysfunction, and cholestasis that has material basis in homozygous or compound heterozygous mutation in VPS33B on 15q26.1.
Identifier: DOID:0111353
Synonyms: ARCS1; biliary malformation with renal tubular insufficiency; cholestatic jaundice and renal tubular insufficiency; Lutz-Richner-Landolt syndrome; renal tubular insufficiency, cholestatic jaundice, and multiple congenital anomalies
Parent terms: is a ARC syndrome; is a Jaundice; is a Multiple Abnormalities
